Disease: essential thrombocythemia
Species: Rattus norvegicus
Database: Rat Genome Database disease ontology annotations
Description: A myeloproliferative neoplasm that is characterized by sustained thrombocytosis in the blood, increased numbers of large, mature megakaryocytes in the bone marrow, and episodes of thrombosis and/or hemorrhage and that results in the overproduction of platelets.
Identifier: DOID:2224
Synonyms: autosomal dominant thrombocytoses; autosomal dominant thrombocytosis; essential thrombocythaemia; Essential Thrombocythemias; familial thrombocytosis; Hemorrhagic Thrombocythemia
Parent terms: is a myeloproliferative neoplasm; is a thrombocytosis
Evidence codes: ISO sequence orthology; ISS sequence or structural similarity

Genes annotated directly (15):
- Calr (calreticulin): ISO from OMIM; ISO PMID:25860380; ISS from MouseDO | severity, ISO PMID:24496303
- Cd36 (CD36 molecule): ISO PMID:8555064
- Cd40lg (CD40 ligand): ISO PMID:22196954
- Elane (elastase, neutrophil expressed): ISO PMID:18768782
- Fgf2 (fibroblast growth factor 2): ISO from CTD PMID:15682418
- Jak2 (Janus kinase 2): ISO from CTD PMID:15781101; ISS from MouseDO | severity, ISO PMID:23130336
- Mpl (MPL proto-oncogene, thrombopoietin receptor): ISO PMID:11122159; ISO from ClinVar PMID:11133753; ISO PMID:14764528
- Myb (MYB proto-oncogene, transcription factor): ISS from MouseDO
- Pdgfa (platelet derived growth factor subunit A): ISO from CTD PMID:15682418
- Pdgfb (platelet derived growth factor subunit B): ISO from CTD PMID:15682418
- Sh2b3 (SH2B adaptor protein 3): ISO from OMIM; ISO from ClinVar PMID:25741868
- Tgfb1 (transforming growth factor, beta 1): ISO from CTD PMID:15682418
- Thpol1 (thrombopoietin like 1): ISO from OMIM; ISO from ClinVar PMID:25741868; ISO PMID:9425899
- Vcam1 (vascular cell adhesion molecule 1): ISO PMID:24434346
- Vwf (von Willebrand factor): ISO PMID:25876231
